Organism: Danio rerio
Source: Gene Ontology annotations
Aspect: biological process
Evidence codes: IMP mutant phenotype

Genes annotated directly (1):
- buc (bucky ball): acts upstream of or within, IMP PMID:18582455

GO term: morphogenesis of follicular epithelium
The process in which the anatomical structures of a follicular epithelium are generated and organized.
Identifier: GO:0016333
Parent terms: is a morphogenesis of an epithelium
